Relations of Homo sapiens IMMP1L in curated interaction databases, through Pathway Commons

IMMP1L interacts with ABCA1 (IntAct/BioGRID) [PMID 31617661]; ACAA1 (IntAct/BioGRID) [PMID 31617661]; ACAD9 (IntAct/BioGRID) [PMID 31617661]; ACADSB (IntAct/BioGRID) [PMID 31617661]; ACOT1 (IntAct/BioGRID) [PMID 31617661]; ADCK2 (IntAct/BioGRID) [PMID 31617661]; AFG3L2 (IntAct/BioGRID) [PMID 31617661]; AIFM1 (IntAct/BioGRID) [PMID 31617661]; AK2 (IntAct/BioGRID) [PMID 31617661]; ANAPC7 (IntAct/BioGRID) [PMID 31617661]; ANK3 (IntAct/BioGRID) [PMID 31617661]; APOO (IntAct/BioGRID) [PMID 31617661]; APOOL (IntAct/BioGRID) [PMID 31617661]; ARF5 (IntAct/BioGRID) [PMID 31617661]; ATAD3A (IntAct/BioGRID) [PMID 31617661]; ATAD3B (IntAct/BioGRID) [PMID 31617661]; ATP5ME (IntAct/BioGRID) [PMID 31617661]; ATP5PB (IntAct/BioGRID) [PMID 31617661]; ATPAF1 (IntAct/BioGRID) [PMID 31617661]; ATXN2L (IntAct/BioGRID) [PMID 31617661]; AUP1 (IntAct/BioGRID) [PMID 31617661]; BCS1L (IntAct/BioGRID) [PMID 31617661]; CA6 (BioGRID) [PMID 33961781]; CALU (IntAct/BioGRID) [PMID 31617661]; CAMK2G (IntAct/BioGRID) [PMID 31617661].
IMMP1L interacts with CAPN7 (IntAct/BioGRID) [PMID 31617661]; CBR1 (IntAct/BioGRID) [PMID 31617661]; CBR3 (IntAct/BioGRID) [PMID 31617661]; CCT7 (IntAct/BioGRID) [PMID 31617661]; CHCHD3 (IntAct/BioGRID) [PMID 31617661]; CHCHD4 (IntAct/BioGRID) [PMID 31617661]; CHCHD6 (IntAct/BioGRID) [PMID 31617661]; CKMT1A (IntAct/BioGRID) [PMID 31617661]; CKMT1B (IntAct/BioGRID) [PMID 31617661]; CLINT1 (IntAct/BioGRID) [PMID 31617661]; CLPB (IntAct/BioGRID) [PMID 31617661]; CLPP (IntAct/BioGRID) [PMID 31617661]; COA7 (IntAct/BioGRID) [PMID 31617661]; COMMD4 (IntAct/BioGRID) [PMID 31617661]; COX15 (IntAct/BioGRID) [PMID 31617661]; COX4I1 (IntAct/BioGRID) [PMID 31617661]; COX5A (IntAct/BioGRID) [PMID 31617661]; COX5B (IntAct/BioGRID) [PMID 31617661]; COX6C (IntAct/BioGRID) [PMID 31617661]; COX7A2L (IntAct/BioGRID) [PMID 31617661]; CPOX (IntAct/BioGRID) [PMID 31617661]; CPS1 (IntAct/BioGRID) [PMID 31617661]; CSNK2A1 (IntAct/BioGRID) [PMID 31617661]; CUL4B (IntAct/BioGRID) [PMID 31617661]; CYC1 (IntAct/BioGRID) [PMID 31617661].
IMMP1L interacts with CYCS (IntAct/BioGRID) [PMID 31617661]; DCXR (IntAct/BioGRID) [PMID 31617661]; DIABLO (BioGRID) [PMID 31617661]; DLST (IntAct/BioGRID) [PMID 31617661]; DNAJC11 (IntAct/BioGRID) [PMID 31617661]; DNAJC7 (IntAct/BioGRID) [PMID 31617661]; DOCK7 (IntAct/BioGRID) [PMID 31617661]; DOP1B (IntAct/BioGRID) [PMID 31617661]; DYNLT1 (IntAct/BioGRID) [PMID 31617661]; EARS2 (IntAct/BioGRID) [PMID 31617661]; ECHS1 (IntAct/BioGRID) [PMID 31617661]; ECSIT (IntAct/BioGRID) [PMID 31617661]; EIF1AY (IntAct/BioGRID) [PMID 31617661]; EIF4G3 (IntAct/BioGRID) [PMID 31617661]; EIF5 (IntAct/BioGRID) [PMID 31617661]; ELOB (IntAct/BioGRID) [PMID 31617661]; ENDOG (IntAct/BioGRID) [PMID 31617661]; ERAL1 (IntAct/BioGRID) [PMID 31617661]; ESRRA (IntAct/BioGRID) [PMID 31617661]; EXOG (IntAct/BioGRID) [PMID 31617661]; FAM117B (IntAct/BioGRID) [PMID 28514442, 33961781]; FAM136A (IntAct/BioGRID) [PMID 31617661]; FAM162A (IntAct/BioGRID) [PMID 31617661]; FECH (IntAct/BioGRID) [PMID 31617661]; FLAD1 (IntAct/BioGRID) [PMID 31617661].
IMMP1L interacts with FXR1 (IntAct/BioGRID) [PMID 31617661]; GATD1 (IntAct/BioGRID) [PMID 31617661]; GCAT (IntAct/BioGRID) [PMID 31617661]; GEMIN7 (IntAct/BioGRID) [PMID 31617661]; GFM1 (IntAct/BioGRID) [PMID 31617661]; GLS (IntAct/BioGRID) [PMID 31617661]; GPD2 (IntAct/BioGRID) [PMID 31617661]; GPN3 (IntAct/BioGRID) [PMID 31617661]; HAUS5 (IntAct/BioGRID) [PMID 31617661]; HAUS6 (IntAct/BioGRID) [PMID 31617661]; HAX1 (IntAct/BioGRID) [PMID 31617661]; HCCS (IntAct/BioGRID) [PMID 31617661]; HGH1 (IntAct/BioGRID) [PMID 31617661]; HSPD1 (IntAct/BioGRID) [PMID 31617661]; HSPE1 (IntAct/BioGRID) [PMID 31617661]; IARS2 (IntAct/BioGRID) [PMID 31617661]; IDI1 (IntAct/BioGRID) [PMID 31617661]; ILK (IntAct/BioGRID) [PMID 31617661]; IMMP2L (IntAct/BioGRID) [PMID 31617661]; IMMT (BioGRID) [PMID 31617661]; INTS11 (IntAct/BioGRID) [PMID 31617661]; KIAA1191 (IntAct/BioGRID) [PMID 31617661]; KIF5C (IntAct/BioGRID) [PMID 31617661]; LACTB (IntAct/BioGRID) [PMID 31617661]; LETM1 (IntAct/BioGRID) [PMID 31617661].
IMMP1L interacts with LONP1 (IntAct/BioGRID) [PMID 31617661]; LRCH2 (IntAct/BioGRID) [PMID 31617661]; LRPPRC (IntAct/BioGRID) [PMID 31617661]; MAGED1 (IntAct/BioGRID) [PMID 31617661]; MDH2 (IntAct/BioGRID) [PMID 31617661]; MDN1 (IntAct/BioGRID) [PMID 31617661]; MICU1 (IntAct/BioGRID) [PMID 31617661]; MICU2 (IntAct/BioGRID) [PMID 31617661]; MIX23 (IntAct/BioGRID) [PMID 31617661]; MMAB (IntAct/BioGRID) [PMID 31617661]; MPC2 (IntAct/BioGRID) [PMID 31617661]; MRPL37 (IntAct/BioGRID) [PMID 31617661]; MSTO1 (IntAct/BioGRID) [PMID 31617661]; MT-CO1 (IntAct) [PMID 31617661]; MT-ND4 (IntAct/BioGRID) [PMID 31617661]; MT-ND5 (IntAct/BioGRID) [PMID 31617661]; MTMR9 (IntAct/BioGRID) [PMID 31617661]; MTX2 (IntAct/BioGRID) [PMID 31617661]; MYH10 (IntAct) [PMID 31617661]; MYL12B (IntAct/BioGRID) [PMID 31617661]; NDUFA12 (IntAct/BioGRID) [PMID 31617661]; NDUFA13 (IntAct/BioGRID) [PMID 31617661]; NDUFA2 (IntAct/BioGRID) [PMID 31617661]; NDUFA5 (IntAct/BioGRID) [PMID 31617661]; NDUFA8 (IntAct/BioGRID) [PMID 31617661].
IMMP1L interacts with NDUFAF1 (IntAct/BioGRID) [PMID 31617661]; NDUFAF2 (IntAct/BioGRID) [PMID 31617661]; NDUFAF4 (IntAct/BioGRID) [PMID 31617661]; NDUFB10 (IntAct/BioGRID) [PMID 31617661]; NDUFB3 (IntAct/BioGRID) [PMID 31617661]; NDUFB5 (IntAct/BioGRID) [PMID 31617661]; NDUFB8 (IntAct/BioGRID) [PMID 31617661]; NDUFB9 (IntAct/BioGRID) [PMID 31617661]; NDUFS1 (IntAct/BioGRID) [PMID 31617661]; NDUFS2 (IntAct/BioGRID) [PMID 31617661]; NDUFS3 (IntAct/BioGRID) [PMID 31617661]; NDUFS5 (IntAct/BioGRID) [PMID 31617661]; NDUFS6 (IntAct/BioGRID) [PMID 31617661]; NDUFS7 (IntAct/BioGRID) [PMID 31617661]; NDUFS8 (IntAct/BioGRID) [PMID 31617661]; NDUFV1 (IntAct/BioGRID) [PMID 31617661]; NDUFV2 (IntAct/BioGRID) [PMID 31617661]; NDUFV3 (IntAct/BioGRID) [PMID 31617661]; NME4 (IntAct/BioGRID) [PMID 31617661]; NR2F2 (IntAct/BioGRID) [PMID 31617661]; NT5DC2 (IntAct/BioGRID) [PMID 31617661]; NUDT19 (IntAct/BioGRID) [PMID 31617661]; NUP214 (IntAct/BioGRID) [PMID 31617661]; NUP37 (IntAct/BioGRID) [PMID 31617661]; NUP62 (IntAct/BioGRID) [PMID 31617661].
IMMP1L interacts with NUP88 (IntAct/BioGRID) [PMID 31617661]; OCIAD1 (IntAct/BioGRID) [PMID 31617661]; OMA1 (IntAct/BioGRID) [PMID 31617661]; OPA1 (IntAct/BioGRID) [PMID 31617661]; OPA3 (IntAct/BioGRID) [PMID 31617661]; OSTF1 (IntAct/BioGRID) [PMID 31617661]; PARL (IntAct/BioGRID) [PMID 31617661]; PCK2 (IntAct/BioGRID) [PMID 31617661]; PDCD5 (IntAct/BioGRID) [PMID 31617661]; PDCL3 (IntAct/BioGRID) [PMID 31617661]; PDIA3 (IntAct/BioGRID) [PMID 31617661]; PDIA4 (IntAct/BioGRID) [PMID 31617661]; PEG10 (IntAct/BioGRID) [PMID 31617661]; PIH1D1 (IntAct/BioGRID) [PMID 31617661]; PLGRKT (IntAct/BioGRID) [PMID 31617661]; POLA2 (IntAct/BioGRID) [PMID 31617661]; POLDIP2 (IntAct/BioGRID) [PMID 31617661]; POLG (IntAct/BioGRID) [PMID 31617661]; POLR1D (IntAct/BioGRID) [PMID 31617661]; POLR2A (IntAct/BioGRID) [PMID 31617661]; POLR2C (IntAct/BioGRID) [PMID 31617661]; POLR2L (IntAct/BioGRID) [PMID 31617661]; PPA2 (IntAct/BioGRID) [PMID 31617661]; PPOX (IntAct/BioGRID) [PMID 31617661]; PPP1R12A (IntAct/BioGRID) [PMID 31617661].
IMMP1L interacts with PPP4C (IntAct/BioGRID) [PMID 31617661]; PRDX3 (IntAct/BioGRID) [PMID 31617661]; PRKAG1 (IntAct/BioGRID) [PMID 31617661]; PRMT3 (IntAct/BioGRID) [PMID 31617661]; PSPC1 (IntAct/BioGRID) [PMID 31617661]; PTGS1 (BioGRID) [PMID 31617661]; PYCR1 (IntAct/BioGRID) [PMID 31617661]; PYCR2 (IntAct/BioGRID) [PMID 31617661]; QNG1 (IntAct/BioGRID) [PMID 31617661]; QRICH1 (IntAct/BioGRID) [PMID 31617661]; RAMP3 (BioGRID) [PMID 33961781]; RCN1 (IntAct/BioGRID) [PMID 31617661]; RINT1 (IntAct/BioGRID) [PMID 31617661]; RMDN1 (IntAct/BioGRID) [PMID 31617661]; RNASEH2A (IntAct/BioGRID) [PMID 31617661]; RNH1 (IntAct/BioGRID) [PMID 31617661]; RPAP3 (IntAct/BioGRID) [PMID 31617661]; SAMM50 (IntAct/BioGRID) [PMID 31617661]; SARS2 (IntAct/BioGRID) [PMID 31617661]; SCO1 (IntAct/BioGRID) [PMID 31617661]; SCO2 (IntAct/BioGRID) [PMID 31617661]; SDHA (IntAct/BioGRID) [PMID 31617661]; SDR39U1 (IntAct/BioGRID) [PMID 31617661]; SEC16A (IntAct/BioGRID) [PMID 31617661]; SELENOO (IntAct/BioGRID) [PMID 31617661].
IMMP1L interacts with SFXN1 (BioGRID) [PMID 34079125]; SGTA (IntAct/BioGRID) [PMID 31617661]; SLC22A4 (BioGRID) [PMID 33961781]; SLC25A12 (IntAct/BioGRID) [PMID 31617661]; SLC25A13 (IntAct/BioGRID) [PMID 31617661]; SLC25A24 (IntAct/BioGRID) [PMID 31617661]; SLC25A25 (IntAct/BioGRID) [PMID 31617661]; SLC30A9 (IntAct/BioGRID) [PMID 31617661]; SLIRP (IntAct/BioGRID) [PMID 31617661]; SMIM12 (IntAct/BioGRID) [PMID 31617661]; SRSF1 (IntAct) [PMID 19116412]; TACO1 (IntAct/BioGRID) [PMID 31617661]; TBK1 (IntAct/BioGRID) [PMID 31617661]; TFAM (IntAct/BioGRID) [PMID 31617661]; THEM4 (IntAct/BioGRID) [PMID 31617661]; TIMM13 (IntAct/BioGRID) [PMID 31617661]; TIMM17B (IntAct/BioGRID) [PMID 31617661]; TIMM21 (IntAct/BioGRID) [PMID 31617661]; TIMM29 (IntAct/BioGRID) [PMID 31617661]; TIMM8A (IntAct/BioGRID) [PMID 31617661]; TIMMDC1 (IntAct/BioGRID) [PMID 31617661]; TM4SF5 (BioGRID) [PMID 33961781]; TMEM126A (IntAct/BioGRID) [PMID 31617661]; TMEM126B (IntAct/BioGRID) [PMID 31617661]; TMEM242 (IntAct/BioGRID) [PMID 31617661].
IMMP1L interacts with TMLHE (IntAct/BioGRID) [PMID 31617661]; TMX3 (IntAct/BioGRID) [PMID 31617661]; TOMM70 (IntAct/BioGRID) [PMID 31617661]; TONSL (IntAct/BioGRID) [PMID 31617661]; TRIAP1 (IntAct/BioGRID) [PMID 31617661]; TRIM33 (IntAct/BioGRID) [PMID 31617661]; TSPAN5 (IntAct/BioGRID) [PMID 26186194, 28514442, 33961781]; TTC19 (IntAct/BioGRID) [PMID 31617661]; UBAP2L (IntAct/BioGRID) [PMID 31617661]; UGGT1 (IntAct/BioGRID) [PMID 31617661]; UPF1 (IntAct/BioGRID) [PMID 31617661]; UQCC6 (IntAct/BioGRID) [PMID 31617661]; URI1 (IntAct/BioGRID) [PMID 31617661]; USP30 (IntAct/BioGRID) [PMID 31617661]; UTRN (IntAct/BioGRID) [PMID 31617661]; VARS2 (IntAct/BioGRID) [PMID 31617661]; VPS16 (IntAct/BioGRID) [PMID 31617661]; VPS18 (IntAct/BioGRID) [PMID 31617661]; WDHD1 (IntAct/BioGRID) [PMID 31617661]; WDR62 (IntAct/BioGRID) [PMID 31617661]; YME1L1 (IntAct/BioGRID) [PMID 31617661]; ZER1 (IntAct/BioGRID) [PMID 26186194, 31617661].
IMMP1L is in a complex with IMMP2L (IntAct) [PMID 14681455, 32443488].